GO term: negative regulation of calcium ion transport into cytosol
Species: Sus scrofa
Database: Gene Ontology annotations
Description: Any process that decreases the rate of the directed movement of calcium ions into the cytosol of a cell. The cytosol is that part of the cytoplasm that does not contain membranous or particulate subcellular components.
Identifier: GO:0010523
Parent terms: is a regulation of calcium ion transport into cytosol; is a negative regulation of cytosolic calcium ion concentration; is a negative regulation of calcium ion transmembrane transport
Regulates: negatively regulates calcium ion transport into cytosol
Aspect: biological process
Evidence codes: IEA electronic annotation

Genes annotated directly (1):
- EPO (erythropoietin): involved in, IEA
